CYMP-AS1
Homo sapiens, Enrichr library lncHUB lncRNA Co-Expression

Set type: genes whose expression correlates most with the named gene across public RNA-seq samples
Resource: https://amp.pharm.mssm.edu/lnchub/

Genes (100):
ABCC10, ACTN3, ADGRF2P, ANXA10, ARL14, ARRDC1, ASPHD2, ATP12A, BAIAP2L2, BNIP5, C6orf132, CAPN8, CAPN9, CASP10, CCND3, CD2AP, CGN, CLDN18, CLDN6, CLDN9, CLTB, CTSE, CYP2S1, CYSTM1, ELF3,
EPS8L3, ESX1, FA2H, FAM91A1, FAM9B, FOXA2, FOXA3, FOXL1, FOXP4, FREM2, FZD2, FZD5, GADL1, GATA4, GATA6, GCNT3, HOXC11, ICAM4, INAVA, INS-IGF2, KCNK5, KPNA7, LIPH, LPCAT4, LSR,
MCIDAS, MCU, MID2, MMP15, MST1R, MTMR11, MYRF, NAA16, NPAP1, OARD1, OR10G4, OR10G9, OR4D5, OR56A4, OR6M1, OR6T1, OR8D4, OSBPL7, PCDH1, PHLDA2, PLA2G10, PRDM16, PRSS22, PTPRH, PVR,
RFLNA, S100A10, SACK1E, SDCBP2, SLC7A10, SOHLH2, SPACA4, SRC, SSX5, SULT1B1, SULT1C2, TAF8, TFF1, TMBIM1, TMEM92, TOR4A, TRNP1, TTBK1, VILL, VSIG1, VSIG2, XAGE2, XAGE3, ZDHHC7, ZFPM1
